CMG complex
Canis lupus familiaris, Gene Ontology annotations

A protein complex that contains the GINS complex, Cdc45p, and the heterohexameric MCM complex, and that is involved in unwinding DNA during replication.

Identifier: GO:0071162
Synonyms: unwindosome
Parent terms: is a DNA replication preinitiation complex; part of nuclear chromosome
Aspect: cellular component
Evidence codes: IBA biological aspect of ancestor; IEA electronic annotation

Genes annotated directly (2):
- A0A8I3S3G2: part of, IBA
- GINS1 (GINS complex subunit 1): part of, IBA

Genes annotated directly: part of, IEA (8):
- CDC45 (cell division cycle 45)
- GINS2 (GINS complex subunit 2)
- GINS3 (GINS complex subunit 3)
- GINS4 (GINS complex subunit 4)
- MCM2 (minichromosome maintenance complex component 2)
- MCM3 (minichromosome maintenance complex component 3)
- MCM6 (minichromosome maintenance complex component 6)
- MCM7 (minichromosome maintenance complex component 7)
